# MMP25

Organism: Homo sapiens
Source: miEAA, miRTarBase mature

microRNAs (2):
- hsa-miR-16-5p
- hsa-miR-181c-3p
